Phenotype: increased respiratory quotient
Species: Mus musculus
Database: Mouse Genome Informatics, Mammalian Phenotype annotations of single-gene genotypes
Description: increase in the ratio of the volume of carbon dioxide released to oxygen consumed by a body tissue or an organism compared to controls
Identifier: MP:0010378
Synonyms: increased respiratory exchange ratio; increased RQ
Parent terms: is a abnormal respiratory quotient

Genes whose perturbation gives this phenotype (68):
- Ryr1 (ryanodine receptor 1, skeletal muscle): Ryr1<tm1b(EUCOMM)Hmgu>/Ryr1<+>
- Ctf1 (cardiotrophin 1): Ctf1<tm1Msd>/Ctf1<tm1Msd> PMID:21803294
- Apmap (adipocyte plasma membrane associated protein): Apmap<tm1.2Jgbs>/Apmap<tm1.2Jgbs> PMID:28559441
- Npy6r (neuropeptide Y receptor Y6): Npy6r<tm1Hhzg>/Npy6r<tm1Hhzg> PMID:24411939
- Lclat1 (lysocardiolipin acyltransferase 1): Lclat1<tm1Yugs>/Lclat1<tm1Yugs> PMID:20674860
- Plin5 (perilipin 5): Plin5<tm1e(KOMP)Wtsi>/Plin5<tm1e(KOMP)Wtsi> PMID:25161888
- Tmem68 (transmembrane protein 68): Tmem68<tm1a(EUCOMM)Wtsi>/Tmem68<tm1a(EUCOMM)Wtsi> PMID:37648867
- Fgfr1 (fibroblast growth factor receptor 1): Fgfr1<tm1.1(KOMP)Vlcg>/Fgfr1<+>
- Cav1 (caveolin 1, caveolae protein): Cav1<tm1Mls>/Cav1<tm1Mls> PMID:22326219
- Epc2 (enhancer of polycomb homolog 2): Epc2<tm1b(EUCOMM)Wtsi>/Epc2<+>
- Aida (axin interactor, dorsalization associated): Aida<tm1.1Scli>/Aida<tm1.1Scli> PMID:29617643
- Zbed6 (zinc finger, BED type containing 6): Zbed6<tm1.2Sson>/Zbed6<tm1.2Sson> PMID:29440408
- Ces1g (carboxylesterase 1G): Ces1g<tm1Reli>/Ces1g<tm1Reli> PMID:22806626
- Prg2 (proteoglycan 2, bone marrow): Prg2<tm1b(EUCOMM)Hmgu>/Prg2<tm1b(EUCOMM)Hmgu>
- Ccny (cyclin Y): Ccny<tm1.1Smoc>/Ccny<tm1.1Smoc> PMID:26161966
- Cidec (cell death-inducing DFFA-like effector c): Cidec<tm1Maka>/Cidec<tm1Maka> PMID:18654663
- Dhtkd1 (dehydrogenase E1 and transketolase domain containing 1): Dhtkd1<tm1Mmgu>/Dhtkd1<tm1Mmgu> PMID:32169121
- Ang6 (angiogenin, ribonuclease A family, member 6): Ang6<tm1.1(KOMP)Vlcg>/Ang6<tm1.1(KOMP)Vlcg>
- Creb3 (cAMP responsive element binding protein 3): Creb3<Gt1Mbac>/Creb3<+> PMID:35637262
- Cx3cl1 (C-X3-C motif chemokine ligand 1): Cx3cl1<em3(IMPC)Ics>/Cx3cl1<em3(IMPC)Ics>
- Spp1 (secreted phosphoprotein 1): Spp1<tm1Blh>/Spp1<tm1Blh> PMID:17823662
- Nadk2 (NAD kinase 2, mitochondrial): Nadk2<tm1a(EUCOMM)Wtsi>/Nadk2<tm1a(EUCOMM)Wtsi> PMID:28923496
- Cep19 (centrosomal protein 19): Cep19<tm1.1Jmgi>/Cep19<tm1.1Jmgi> PMID:24268657
- Acot11 (acyl-CoA thioesterase 11): Acot11<tm1Deco>/Acot11<tm1Deco> PMID:22427358
- Nr2c2 (nuclear receptor subfamily 2, group C, member 2): Nr2c2<tm1Amj>/Nr2c2<tm1Amj> PMID:20864514
- Adam29 (a disintegrin and metallopeptidase domain 29): Adam29<em1Otin>/Adam29<em1Otin> PMID:38966569
- Cox7a2l (cytochrome c oxidase subunit 7A2 like): Cox7a2l<Gt(OST241316)Lex>/Cox7a2l<Gt(OST241316)Lex> PMID:23857330
- Acot13 (acyl-CoA thioesterase 13): Acot13<tm1Deco>/Acot13<tm1Deco> PMID:24072708
- Slurp1 (secreted Ly6/Plaur domain containing 1): Slurp1<tm1Lex>/Slurp1<tm1Lex> PMID:24499735
- Fus (fused in sarcoma): Fus<tm1.1(KOMP)Vlcg>/Fus<+>
- Sik3 (SIK family kinase 3): Sik3<tm1Htake>/Sik3<tm1Htake> PMID:22662228
- Fmo5 (flavin containing monooxygenase 5): Fmo5<tm1Eshe>/Fmo5<tm1Eshe> PMID:26049045
- S100a6 (S100 calcium binding protein A6 (calcyclin)): S100a6<tm1b(KOMP)Wtsi>/S100a6<+>
- Or12d17 (olfactory receptor family 12 subfamily D member 17): Or12d17<em1Cya>/Or12d17<em1Cya> PMID:35108512
- Kdm3a (lysine (K)-specific demethylase 3A): Kdm3a<tm1.1Jsak>/Kdm3a<tm1.1Jsak> PMID:19624751
- Pnpla2 (patatin-like phospholipase domain containing 2): Pnpla2<tm1Rze>/Pnpla2<tm1Rze> PMID:21857651
- Fto (FTO alpha-ketoglutarate dependent dioxygenase): Fto<I367F>/Fto<I367F> PMID:19680540; Fto<I367F>/Fto<+> PMID:19680540
- Dnal1 (dynein, axonemal, light chain 1): Dnal1<tm1.1(KOMP)Vlcg>/Dnal1<+>
- Fabp3 (fatty acid binding protein 3, muscle and heart): Fabp3<Gt(XE705)Byg>/Fabp3<Gt(XE705)Byg> PMID:21044951
- Mpzl3 (myelin protein zero-like 3): Mpzl3<tm1Tacz>/Mpzl3<tm1Tacz> PMID:23715724
- Arhgef11 (Rho guanine nucleotide exchange factor 11): Arhgef11<tm1.1Mak>/Arhgef11<tm1.1Mak> PMID:26512886
- Ces1d (carboxylesterase 1D): Ces1d<tm1Reli>/Ces1d<tm1Reli> PMID:20197051
- Aprt (adenine phosphoribosyl transferase): Aprt<em1(IMPC)Hmgu>/Aprt<+>
- Caskin1 (CASK interacting protein 1): Caskin1<tm1b(KOMP)Wtsi>/Caskin1<+>
- Epm2a (epilepsy, progressive myoclonic epilepsy, type 2 gene alpha): Epm2a<tm1Kzy>/Epm2a<tm1Kzy> PMID:21493628
- Snord116 (small nucleolar RNA, C/D box 116 cluster): Snord116<tm1.1Uta>/Snord116<+>
- Kcnj3 (potassium inwardly-rectifying channel, subfamily J, member 3): Kcnj3<tm1.1(KOMP)Vlcg>/Kcnj3<tm1.1(KOMP)Vlcg>
- Alkal2 (ALK and LTK ligand 2): Alkal2<tm1Schl>/Alkal2<tm1Schl> PMID:35412887; Alkal2<tm1a(EUCOMM)Hmgu>/Alkal2<tm1a(EUCOMM)Hmgu> PMID:35412887
- Mapk8 (mitogen-activated protein kinase 8): Mapk8<tm1.1Jcbr>/Mapk8<tm1.1Jcbr> PMID:23349837
- Med28 (mediator complex subunit 28): Med28<tm1.1(KOMP)Vlcg>/Med28<+>
- Ccdc122 (coiled-coil domain containing 122): Ccdc122<tm1a(KOMP)Wtsi>/Ccdc122<tm1a(KOMP)Wtsi>
- Clic5 (chloride intracellular channel 5): Clic5<jbg>/Clic5<jbg> PMID:20357015
- Dusp1 (dual specificity phosphatase 1): Dusp1<tm1Brv>/Dusp1<tm1Brv> PMID:16814733
- Dppa1 (developmental pluripotency associated 1): Dppa1<tm1a(KOMP)Wtsi>/Dppa1<tm1a(KOMP)Wtsi>
- Cpe (carboxypeptidase E): Cpe<tm1Yplo>/Cpe<tm1Yplo> PMID:15358678
- Ncoa3 (nuclear receptor coactivator 3): Ncoa3<tm1Jxu>/Ncoa3<tm1Jxu> PMID:18957541
- Nmral1 (NmrA-like family domain containing 1): Nmral1<tm1.1(KOMP)Vlcg>/Nmral1<tm1.1(KOMP)Vlcg>
- Prkar2b (protein kinase, cAMP dependent regulatory, type II beta): Prkar2b<tm3Gsm>/Prkar2b<tm3Gsm> PMID:23569242
- Cox7a2 (cytochrome c oxidase subunit 7A2): Cox7a2<tm1b(EUCOMM)Hmgu>/Cox7a2<+>
- Fyb1 (FYN binding protein 1): Fyb1<tm1b(EUCOMM)Hmgu>/Fyb1<tm1b(EUCOMM)Hmgu>
- Trip6 (thyroid hormone receptor interactor 6): Trip6<tm1b(EUCOMM)Hmgu>/Trip6<tm1b(EUCOMM)Hmgu>
- Mfsd2a (MFSD2 lysolipid transporter A, lysophospholipid): Mfsd2a<tm1Dls>/Mfsd2a<tm1Dls> PMID:23209793
- Mark4 (MAP/microtubule affinity regulating kinase 4): Mark4<Gt(XG191)Byg>/Mark4<Gt(XG191)Byg> PMID:22992738
- Adck2 (aarF domain containing kinase 2): Adck2<tm1(KOMP)Vlcg>/Adck2<+> PMID:31480808
- Rapgef3 (Rap guanine nucleotide exchange factor (GEF) 3): Rapgef3<tm1Skc>/Rapgef3<tm1Skc> PMID:23825225
- Immt (inner membrane protein, mitochondrial): Immt<Gt(AW0256)Wtsi>/Immt<+> PMID:36974636
- Bmal1 (basic helix-loop-helix ARNT like 1): Bmal1<tm1.2Shbi>/Bmal1<tm1.2Shbi> PMID:21966465
- Il1r1 (interleukin 1 receptor, type I): Il1r1<tm1Imx>/Il1r1<tm1Imx> PMID:16644674
